GO term: development of symbiont in host
Species: Candida albicans SC5314
Database: Gene Ontology annotations
Description: The progression of an organism from an initial condition to a later condition, occurring within the cells or tissues of the host organism. This may (but not necessarily) include a filamentous growth form, and also can include secretion of proteases and lipases to break down host tissue. The host is defined as the larger of the organisms involved in a symbiotic interaction.
Identifier: GO:0044114
Parent terms: is a formation of structure involved in a symbiotic process
Aspect: biological process
Evidence codes: IGI genetic interaction; IMP mutant phenotype

Genes annotated directly (18):
- ADA2 (chromatin-binding transcription regulator): acts upstream of or within, IMP PMID:19666778
- CAALFM_C600920WA (uncharacterized protein): acts upstream of or within, IMP PMID:17645752
- CAALFM_C703880CA (uncharacterized protein): acts upstream of or within, IMP PMID:17645752
- CAS5 (Cas5p): acts upstream of or within, IMP PMID:19666778
- CLA4 (serine/threonine protein kinase): acts upstream of or within, IMP PMID:10816502; IMP PMID:9259554
- CPH1 (homeodomain family transcription factor): acts upstream of or within, IMP PMID:16039996; IGI with CGD:CAL0000906 PMID:12964726
- DEF1 (Def1p): acts upstream of or within, IMP PMID:17645752
- EFG1 (KilA-N domain-containing central transcriptional regulator EFG1): acts upstream of or within, IMP PMID:16039996; IMP PMID:10816502; IMP PMID:15760450; IGI with CGD:CAL0001810 PMID:12964726
- HGC1 (cyclin): acts upstream of or within, IMP PMID:15071502
- HXK1 (hexokinase 1): acts upstream of or within, IMP PMID:17139615
- IPT1 (inositolphosphotransferase): acts upstream of or within, IMP PMID:21091155
- KEX2 (kexin): acts upstream of or within, IMP PMID:12419804
- NRG1 (Nrg1p): acts upstream of or within, IMP PMID:19666778
- PHR1 (Phr1p): acts upstream of or within, IMP PMID:7591097; IMP PMID:20430812
- SCH9 (serine/threonine protein kinase): acts upstream of or within, IMP PMID:20345900
- TPK2 (cAMP-dependent protein kinase catalytic subunit): acts upstream of or within, IMP PMID:15760450
- TUP1 (chromatin-silencing transcriptional regulator): acts upstream of or within, IMP PMID:15209998
- VPS11 (tethering complex subunit): acts upstream of or within, IMP PMID:16215175

Shown not to apply (2):
- CPH1 : acts upstream of or within, IMP PMID:10816502
- TEC1 (transcription factor TEC1): acts upstream of or within, IMP PMID:15039365
